# MELAS syndrome

Organism: Mus musculus
Source: Rat Genome Database disease ontology annotations
Evidence codes: IAGP association of genotype and phenotype; ISO sequence orthology

A mitochondrial encephalomyopathy that is characterized by mitochondrial myopathy, encephalopathy, lactic acidosis, and stroke-like episodes, has symptom myalgia, motor weakness, headaches, seizures, and stroke-like episodes with acute hemiparesis and severe headaches, and develops_from mutation in mitochondrial genes including MT-TL1, which encodes tRNA proteins.

Genes annotated directly (37):
- Il1a (interleukin 1 alpha): ISO from CTD PMID:7979221
- Il1b (interleukin 1 beta): ISO from CTD PMID:7979221
- mt-Atp6 (ATP synthase 6, mitochondrial): ISO from ClinVar PMID:25037980
- mt-Co1 (cytochrome c oxidase I, mitochondrial): ISO from CTD
- mt-Co2 (cytochrome c oxidase II, mitochondrial): ISO from CTD
- mt-Co3 (cytochrome c oxidase III, mitochondrial): ISO from CTD; ISO PMID:18587274; ISO from ClinVar PMID:25741868
- mt-Cytb (cytochrome b, mitochondrial): ISO from CTD; ISO from ClinVar PMID:22638077
- mt-Nd1 (NADH dehydrogenase 1, mitochondrial): ISO from CTD; ISO from ClinVar PMID:15466014; ISO PMID:15466014
- mt-Nd3 (NADH dehydrogenase 3, mitochondrial): ISO from ClinVar PMID:25741868
- mt-Nd4 (NADH dehydrogenase 4, mitochondrial): ISO from ClinVar PMID:1323207
- mt-Nd5 (NADH dehydrogenase 5, mitochondrial): ISO from CTD; ISO PMID:10589546; ISO from ClinVar PMID:11102991; 2 more
- mt-Nd6 (NADH dehydrogenase 6, mitochondrial): ISO from CTD; ISO from ClinVar PMID:11781695
- mt-Ta (tRNA alanine, mitochondrial): ISO from ClinVar PMID:11404121
- mt-Tc (tRNA cysteine, mitochondrial): ISO from CTD; ISO from ClinVar PMID:12802679
- mt-Td (tRNA aspartic acid, mitochondrial): ISO from ClinVar PMID:10488907
- mt-Te (tRNA glutamic acid, mitochondrial): ISO from ClinVar PMID:11349229
- mt-Tf (tRNA phenylalanine, mitochondrial): ISO from CTD; ISO from ClinVar PMID:12943225
- mt-Tg (tRNA glycine, mitochondrial): ISO from ClinVar PMID:11335700
- mt-Th (tRNA histidine, mitochondrial): ISO from CTD; ISO from ClinVar PMID:14967777
- mt-Ti (tRNA isoleucine, mitochondrial): ISO from ClinVar PMID:15477393
- mt-Tk (tRNA lysine, mitochondrial): ISO from CTD; ISO from ClinVar PMID:11335700
- mt-Tl1 (tRNA leucine 1, mitochondrial): IAGP from MouseDO; ISO from ClinVar PMID:10356136; ISO from ClinVar PMID:10612844; 1 more
- mt-Tl2 (tRNA leucine 2, mitochondrial): ISO from CTD; ISO from ClinVar PMID:10332036
- mt-Tm (tRNA methionine, mitochondrial): ISO from ClinVar PMID:31965079
- mt-Tn (tRNA asparagine, mitochondrial): ISO from ClinVar PMID:15752774
- mt-Tp (tRNA proline, mitochondrial): ISO from ClinVar PMID:11196116
- mt-Tq (tRNA glutamine, mitochondrial): ISO from CTD; ISO from ClinVar PMID:11171912
- mt-Tr (tRNA arginine, mitochondrial): ISO from ClinVar PMID:17588757
- mt-Ts1 (tRNA serine 1, mitochondrial): ISO from ClinVar PMID:10094190; ISO from CTD PMID:17894844
- mt-Ts2 (tRNA serine 2, mitochondrial): ISO from CTD; ISO from ClinVar PMID:23144833
- mt-Tt (tRNA threonine, mitochondrial): ISO from ClinVar PMID:18178636
- mt-Tv (tRNA valine, mitochondrial): ISO from CTD; ISO from ClinVar PMID:15320572
- mt-Tw (tRNA tryptophan, mitochondrial): ISO from CTD; ISO from ClinVar PMID:10762520
- mt-Ty (tRNA tyrosine, mitochondrial): ISO from ClinVar PMID:25741868
- Polg (polymerase (DNA directed), gamma): ISO from ClinVar PMID:18546365
- Sod1 (superoxide dismutase 1, soluble): ISO from CTD PMID:11907800
- Sod2 (superoxide dismutase 2, mitochondrial): ISO from CTD PMID:11907800

Identifier: DOID:3687
Synonyms: JUVENILE MYOPATHY, ENCEPHALOPATHY, LACTIC ACIDOSIS AND STROKE; MELAS; mitochondrial encephalomyopathy, lactic acidosis, and stroke-like episodes; Mitochondrial Myopathy, Encephalopathy, Lactic Acidosis, And Stroke-Like Episodes; mitochondrial myopathy-encephalopathy-lactic acidosis-stroke; mitochondrial myopathy, lactic acidosis, stroke-like episode
Parent terms: is a brain small vessel disease; is a syndrome; is a mitochondrial encephalomyopathy; is a Metabolic Brain Diseases, Inborn
Child terms with annotated genes: MERRF/MELAS Overlap Syndrome (4)
